GO term: cholecystokinin receptor activity
Species: Bos taurus
Database: Gene Ontology annotations
Description: Combining with cholecystokinin and transmitting the signal across the membrane by activating an associated G-protein to initiate a change in cell activity. Cholecystokinin can act as a neuropeptide or as a gastrointestinal hormone.
Identifier: GO:0004951
Synonyms: CCK receptor activity
Parent terms: is a G protein-coupled peptide receptor activity
Aspect: molecular function
Evidence codes: IBA biological aspect of ancestor; IEA electronic annotation

Genes annotated directly (2):
- CCKBR (cholecystokinin B receptor): enables, IBA
- CCKAR (cholecystokinin A receptor): enables, IEA
